# oxoglutarate dehydrogenase (NAD+) activity (GO:0034602)

Organism: Mus musculus
Source: miEAA, GO Annotations indirect mature

microRNAs (36):
mmu-miR-105, mmu-miR-126a-5p, mmu-miR-129-1-3p, mmu-miR-129-2-3p, mmu-miR-150-5p, mmu-miR-1896, mmu-miR-291a-3p, mmu-miR-291a-5p, mmu-miR-291b-5p, mmu-miR-294-3p, mmu-miR-295-3p, mmu-miR-297b-3p, mmu-miR-302a-3p, mmu-miR-302b-3p, mmu-miR-302d-3p, mmu-miR-3064-5p, mmu-miR-3085-3p, mmu-miR-3097-3p, mmu-miR-3110-5p, mmu-miR-3473d, mmu-miR-466a-3p, mmu-miR-466d-3p, mmu-miR-466e-3p, mmu-miR-466g, mmu-miR-466l-3p,
mmu-miR-466n-3p, mmu-miR-467f, mmu-miR-467g, mmu-miR-509-5p, mmu-miR-5125, mmu-miR-5127, mmu-miR-541-5p, mmu-miR-664-3p, mmu-miR-669m-3p, mmu-miR-674-5p, mmu-miR-717
